Gene set: Atherosclerosis of native arteries of the extremities with ulceration or gangrene
Species: Homo sapiens
Database: Enrichr library PheWeb 2019
Set type: genes mapped to variants associated with a trait
Resource: http://pheweb.sph.umich.edu/

Genes (25):
AC002472.13, ACBD3, CEP70, CSMD1, DDX18, FGF14, HLA-DQB1, KRTAP19-1, KRTAP19-2, KRTAP19-3, KRTAP19-4, KRTAP19-5, KRTAP19-6, KRTAP19-7, KRTAP20-2, KRTAP20-3, KRTAP20-4, KRTAP22-1, KRTAP22-2, KRTAP6-1, KRTAP6-2, KRTAP6-3, MICB, NREP, VGLL3
